Set: cd300c
Species: Homo sapiens
Database: Harmonizome dataset GeneRIF Biological Term Annotations
Description: CD300c molecule. The CMRF35 antigen, which was identified by reactivity with a monoclonal antibody, is present on monocytes, neutrophils, and some T and B lymphocytes (Jackson et al., 1992 [PubMed 1349532]).[supplied by OMIM, Mar 2008] (NCBI Entrez Gene Database, 10871)
Set type: biological term
Association: gene-biological term associations from literature-supported statements describing functions of genes
Measurement: association by literature curation

Genes (7):
- TNF (tumor necrosis factor)
- FCGR2A (Fc gamma receptor IIa)
- CD300C (CD300c molecule)
- TLR9 (toll like receptor 9)
- IFN1@ (interferon, type 1, cluster)
- TLR7 (toll like receptor 7)
- CD300A (CD300a molecule)
